Gene set: Colorectal Cancer (part 2 of 2)
Species: Homo sapiens
Database: Enrichr library DisGeNET
Set type: genes associated with a disease
Resource: https://www.disgenet.org

Genes, continued:
MFF, MFGE8, MFN1, MGLL, MGMT, MGP, MICA, MICB, MICE, MID1, MIIP, MIP, MIR1-1, MIR100, MIR106A, MIR106B, MIR107, MIR10A, MIR10B, MIR124-3, MIR125A, MIR125B1, MIR126, MIR1271, MIR1273C,
MIR1288, MIR1297, MIR1307, MIR130A, MIR130B, MIR132, MIR133B, MIR134, MIR135B, MIR137, MIR139, MIR140, MIR141, MIR142, MIR143, MIR145, MIR146A, MIR148A, MIR148B, MIR149, MIR150, MIR152, MIR154, MIR155, MIR15A,
MIR15B, MIR17, MIR17HG, MIR181A2, MIR181C, MIR181D, MIR182, MIR1827, MIR183, MIR185, MIR186, MIR187, MIR18A, MIR18B, MIR191, MIR1914, MIR192, MIR193A, MIR195, MIR196A1, MIR196A2, MIR196B, MIR198, MIR19A, MIR200A,
MIR200B, MIR200C, MIR202, MIR203A, MIR204, MIR206, MIR20A, MIR21, MIR210, MIR211, MIR212, MIR214, MIR215, MIR216A, MIR216B, MIR217, MIR219A1, MIR22, MIR221, MIR222, MIR223, MIR224, MIR23A, MIR26B, MIR27A,
MIR27B, MIR28, MIR29A, MIR29B1, MIR29B2, MIR29C, MIR301A, MIR30A, MIR30B, MIR30E, MIR31, MIR31HG, MIR32, MIR320A, MIR328, MIR335, MIR337, MIR338, MIR339, MIR33A, MIR340, MIR342, MIR345, MIR34A, MIR34B,
MIR34C, MIR362, MIR365B, MIR369, MIR372, MIR373, MIR374A, MIR375, MIR378A, MIR409, MIR422A, MIR423, MIR424, MIR425, MIR429, MIR4316, MIR450B, MIR451A, MIR455, MIR488, MIR489, MIR490, MIR491, MIR492, MIR494,
MIR495, MIR497, MIR498, MIR499A, MIR506, MIR509-1, MIR519C, MIR520G, MIR539, MIR543, MIR568, MIR574, MIR577, MIR579, MIR582, MIR587, MIR598, MIR601, MIR605, MIR608, MIR612, MIR622, MIR625, MIR627, MIR630,
MIR647, MIR650, MIR663A, MIR675, MIR7-3HG, MIR708, MIR760, MIR873, MIR885, MIR93, MIR938, MIR944, MIR95, MIR96, MIR99A, MIR99B, MIRLET7B, MIRLET7E, MKI67, MKRN3, MLF2, MLH1, MLH3, MLLT10, MLLT11,
MLLT6, MLRL, MLXIPL, MME, MMP1, MMP11, MMP12, MMP13, MMP14, MMP15, MMP2, MMP21, MMP23A, MMP23B, MMP28, MMP3, MMP7, MMP9, MMRN1, MMRN2, MOB1A, MOB4, MOK, MPG, MPL,
MPO, MPZ, MRAS, MRC1, MRE11, MRGBP, MRPL28, MRPL41, MS4A1, MS4A5, MSH2, MSH3, MSH6, MSI1, MSMB, MST1, MST1R, MSTN, MSX1, MSX2, MT-CO1, MT-CO2, MT-CYB, MT-ND2, MT-ND4L,
MT1G, MTA1, MTA3, MTCO2P12, MTDH, MTG1, MTHFD1, MTHFD1L, MTHFR, MTOR, MTR, MTRR, MTSS1, MTTP, MTUS1, MTX1, MUC1, MUC12, MUC2, MUC4, MUC5AC, MUC6, MUCL3, MUL1, MUTYH,
MXD1, MYB, MYC, MYCL, MYCN, MYD88, MYEOV, MYH11, MYH9, MYLK3, MYNN, MYO16, MYO18B, MYO1A, MYO1B, MYO3A, MYO5B, MYOD1, MYOM2, MYOT, MYRF, MYSM1, MZF1, NAA10, NAA25,
NAA40, NADSYN1, NAMPT, NANOG, NANOGP8, NARS1, NAT1, NAT10, NAT2, NAT8B, NAV2, NAV3, NBEAL2, NBN, NCAPG, NCDN, NCF4, NCK1, NCOA2, NCOA3, NCOR1, NCR1, NCRUPAR, NDE1, NDN,
NDRG1, NDRG2, NDRG4, NDST2, NDST3, NDST4, NDUFA1, NEAT1, NECTIN1, NEDD4, NEDD9, NEK10, NEK11, NEK2, NELFE, NELL1, NEO1, NEU1, NEURL1, NEUROD1, NEUROG1, NF1, NF2, NFATC1, NFE2L2,
NFKB1, NFKBIA, NGF, NGFR, NHERF1, NHS, NID1, NKD1, NKX2-3, NLGN4X, NLK, NLRC3, NLRC5, NLRP2, NLRP3, NLRP4, NLRP8, NME1, NME1-NME2, NME2, NMNAT2, NNMT, NOB1, NOC3L, NOD1,
NOD2, NODAL, NOL3, NOLC1, NOMO1, NONO, NOP2, NOP56, NOS1, NOS2, NOS3, NOTCH1, NOTCH2, NOTCH3, NOX1, NOX4, NPAP1, NPBWR2, NPC1, NPM1, NPRL2, NPTX1, NQO1, NR0B1, NR0B2,
NR1H2, NR1H4, NR1I2, NR1I3, NR2F2, NR2F6, NR3C1, NR3C2, NR4A1, NR4A2, NR5A2, NRAS, NRCAM, NRP1, NRP2, NSUN2, NSUN5, NT5C, NT5E, NTHL1, NTN1, NTNG1, NTRK1, NTRK2, NTRK3,
NTS, NTSR1, NUAK1, NUCKS1, NUDT1, NUDT6, NUF2, NUMB, NUP210, NUP214, NUP62, NUPR1, NUSAP1, NXN, NXT1, OBP2A, OBSCN, OCLN, ODAM, ODC1, OGA, OGG1, OLA1P2, OLFM2, OLFM4,
OMA1, OPN1LW, OR1E2, ORC6, ORM2, OSBP, OTOP2, OTUB1, OVGP1, OVOL2, P2RX7, P2RY14, PAEP, PAG1, PAGE4, PAIP2, PAK1, PAK4, PAK6, PALD1, PALLD, PAN2, PANDAR, PANK4, PANTR1,
PAQR3, PARD3B, PARP1, PARP6, PARP8, PART1, PAX6, PAX8, PBK, PBX3, PBX4, PCAT1, PCBP4, PCCA, PCCB, PCDH10, PCDH11X, PCDH17, PCDHA@, PCDHG@, PCDHGC3, PCNA, PCNX1, PCSK2, PDCD1,
PDCD1LG2, PDCD4, PDCD5, PDE10A, PDE2A, PDE4A, PDE4B, PDE5A, PDGFD, PDGFRA, PDGFRB, PDGFRL, PDHX, PDIK1L, PDILT, PDK1, PDLIM2, PDLIM5, PDPK1, PDS5B, PDX1, PDXP, PDZRN4, PEBP1, PEBP4,
PECAM1, PEG3, PER1, PER2, PER3, PEX5L, PFDN4, PFKFB3, PGAM1, PGC, PGF, PGM1, PGP, PGR, PHACTR3, PHETA1, PHF2, PHF6, PHF8, PHIP, PHKB, PHLPP1, PHLPP2, PIGK, PIGN,
PIGO, PIK3CA, PIK3CB, PIK3CD, PIK3CG, PIK3R3, PIK3R5, PIM1, PIM3, PIN1, PITX1, PITX1-AS1, PITX2, PIWIL1, PIWIL4, PKD1, PKD2, PKHD1, PKLR, PKM, PKNOX1, PLA2G10, PLA2G1B, PLA2G2A, PLA2G3,
PLA2G4A, PLA2G4C, PLA2G6, PLAGL1, PLAT, PLAU, PLAUR, PLB1, PLCD1, PLCE1, PLCG1, PLD1, PLD2, PLG, PLK1, PLK4, PLPPR2, PLS3, PLXDC1, PMAIP1, PML, PMM2, PMP22, PMS1, PMS2,
PNKD, PNO1, PNPLA2, PNPLA8, PODXL, POLB, POLD1, POLD3, POLDIP2, POLE, POLK, POLL, POLQ, POLR2A, POMC, POSTN, POT1, POTEF, POU2AF2, POU2AF3, POU2F2, POU5F1, POU5F1B, PPARA, PPARD,
PPARG, PPARGC1A, PPBP, PPIA, PPIG, PPM1D, PPM1E, PPM1F, PPOX, PPP1R11, PPP1R12A, PPP1R14A, PPP1R2C, PPP1R3C, PPP1R8, PPP1R9B, PPP2R1B, PPP2R2A, PPP2R2B, PPP2R5E, PPP3CA, PQBP1, PRDM2, PRDM5, PRDX2,
PRDX6, PREX1, PREX2, PRF1, PRG2, PRIMA1, PRKAA1, PRKAA2, PRKAB1, PRKAR1A, PRKCB, PRKCE, PRKCZ, PRKD1, PRKDC, PRKN, PRL, PRMT1, PRMT5, PRNCR1, PRNP, PRODH, PROK1, PROK2, PROM1,
PROS1, PROX1, PRPF31, PRPS1, PRR15, PRRT2, PRRX1, PRSS1, PRSS2, PRSS55, PSC, PSD, PSG2, PSG9, PSMA2, PSMC5, PSMD10, PSMD9, PSPH, PTBP1, PTCH1, PTEN, PTER, PTGDR2, PTGDS,
PTGER2, PTGER4, PTGES, PTGES2, PTGIS, PTGS1, PTGS2, PTHLH, PTK2, PTK2B, PTK7, PTN, PTP4A3, PTPA, PTPN1, PTPN12, PTPN13, PTPN14, PTPN6, PTPRC, PTPRD, PTPRG, PTPRJ, PTPRN2, PTPRS,
PTPRT, PTPRU, PTPRZ1, PTTG1, PTX3, PUF60, PURPL, PUS10, PVR, PVT1, PWAR1, PXN, PYCARD, PZP, QKI, RAB1A, RAB1B, RAB22A, RAB27A, RAB27B, RAB38, RAB3GAP1, RAB5C, RABGEF1, RAC1,
RACGAP1, RAD18, RAD21, RAD50, RAD51B, RAD51C, RAD51D, RAD52, RAD54B, RAF1, RALA, RALBP1, RALGDS, RALY, RAMP3, RAN, RAP1A, RARA, RARB, RARG, RARRES2, RASA1, RASAL1, RASAL2, RASD2,
RASGRF2, RASGRP1, RASSF1, RASSF10, RASSF2, RASSF5, RASSF7, RBBP6, RBBP8, RBFOX1, RBL2, RBM10, RBM3, RBM39, RBM4, RBM45, RBMS3, RBP3, RCAN1, RCC2, RCN1, RDH14, RECK, REEP5, REG1A,
REG3A, REG4, RELA, REN, RERGL, RET, RETN, RETREG1, RFC1, RFC3, RFPL4A, RFX5, RGMB, RGS16, RHBDD1, RHBDD2, RHBDF1, RHEB, RHOA, RHOB, RHOQ, RHPN2, RIC3, RIMS2, RIOX1,
RIPK1, RMC1, RMI1, RNASE3, RNASEL, RNF125, RNF182, RNF183, RNF19A, RNF20, RNF41, RNF43, RNGTT, RNPEPL1, RNU6-6P, ROBO1, ROBO2, ROCK1, ROR2, RORC, ROS1, RP1, RPA2, RPAP1, RPE65,
RPH3A, RPH3AL, RPIA, RPL11, RPL18, RPL19, RPL22, RPL6, RPL7A, RPLP0, RPPH1, RPS15A, RPS2, RPS27L, RPS4X, RPS6, RPS6KA3, RPS6KA5, RPS6KB1, RPS7, RRM1, RRM2, RRM2B, RSPO2, RSPO3,
RTN4, RTRAF, RUFY3, RUNX1, RUNX1T1, RUNX2, RUNX3, RXRA, S100A10, S100A11, S100A4, S100A6, S100A8, S100A9, SACK1D, SACK1H, SACS, SAFB, SALL3, SALL4, SAP130, SAPCD2, SART1, SAT1, SAT2,
SATB1, SATB2, SAV1, SCAF8, SCARA5, SCD, SCG5, SCGB2A1, SCGN, SCLC1, SCN1A, SCN3B, SCNN1B, SCNN1G, SCRN1, SCTR, SDC1, SDC2, SDCBP2, SDF4, SDHB, SECISBP2, SELE, SELENBP1, SELENOP,
SELENOS, SEMA3D, SEMA3F, SEMA4A, SEMA6A, SEMG1, SERPINA1, SERPINA13P, SERPINB2, SERPINB3, SERPINB5, SERPINB6, SERPINE1, SERPINE2, SERPINF1, SERPINI1, SESN2, SET, SETBP1, SETD1B, SETD2, SETD4, SETDB2, SF3A1, SF3B1,
SFRP1, SFRP2, SFRP4, SFRP5, SFT2D3, SFXN1, SGCE, SGCG, SGK1, SGMS1, SGO1, SGPP1, SGSM3, SH2B3, SH3GLB1, SH3TC1, SHANK1, SHBG, SHH, SHISA3, SHMT1, SHMT2, SHROOM2, SIAH1, SIGLEC7,
SIGMAR1, SIK2, SIPA1, SIRT1, SIRT2, SIRT4, SIRT7, SIX1, SKI, SKIC2, SKP2, SLC11A2, SLC12A5, SLC12A9, SLC14A2, SLC16A1, SLC16A7, SLC18A1, SLC19A1, SLC1A1, SLC1A3, SLC1A5, SLC1A7, SLC22A15, SLC22A2,
SLC22A3, SLC22A4, SLC22A9, SLC25A21, SLC25A25-AS1, SLC26A10P, SLC26A3, SLC29A1, SLC2A1, SLC2A4, SLC33A1, SLC35A2, SLC39A14, SLC39A7, SLC39A8, SLC3A2, SLC44A4, SLC45A2, SLC46A1, SLC4A1, SLC52A2, SLC5A5, SLC5A8, SLC66A1, SLC66A2,
SLC67A1, SLC6A12, SLC6A14, SLC6A4, SLC6A6, SLC6A8, SLC7A1, SLC7A2, SLCO1A2, SLCO1B3, SLCO2A1, SLCO4A1, SLCO6A1, SLFN11, SLIT2, SLIT3, SLU7, SMAD1, SMAD2, SMAD3, SMAD4, SMAD5, SMAD7, SMAGP, SMAP1,
SMARCA1, SMARCA4, SMARCB1, SMARCC1, SMC1A, SMC4, SMO, SMOC2, SMR3B, SMTN, SMUG1, SMYD3, SNAI1, SNAI2, SNAP47, SNCA, SNCG, SNHG16, SNHG17, SNHG3, SNORA21, SNORD126, SNORD14B, SNORD14C, SNORD14D,
SNORD14E, SNORD15A, SNORD35B, SNORD44, SNRNP200, SNRPB2, SNRPN, SNX1, SNX8, SOAT1, SOCS1, SOCS2, SOCS3, SOCS6, SOD1, SOD2, SORBS1, SORL1, SORT1, SOS1, SOSTDC1, SOX17, SOX2, SOX4, SOX5,
SOX7, SOX9, SP1, SPACA7, SPAG17, SPAG9, SPANXA1, SPANXA2, SPANXC, SPARC, SPARCL1, SPART, SPATA2, SPDEF, SPEN, SPG7, SPHK1, SPHK2, SPIC, SPIDR, SPINK1, SPINT1, SPN, SPNS3, SPON2,
SPOP, SPP1, SPRY4, SPRY4-IT1, SPSB2, SPTAN1, SPTBN1, SPTBN2, SPZ1, SQSTM1, SRC, SRCIN1, SREBF2, SRI, SRPX2, SRRM2, SRSF1, SRSF10, SRSF3, SRSF6, SRY, SSAV1, SSH1, SSR1, SSRP1,
SST, SSX2, ST13, ST14, ST20, ST3GAL4, ST6GALNAC2, ST7, ST8SIA4, STAM, STARD13, STARD8, STAT1, STAT3, STAT5A, STAT5B, STAT6, STC1, STC2, STEAP1, STEAP2, STEAP3, STIM1, STIM2, STK11,
STK17B, STK3, STK31, STK32C, STK35, STMN1, STN1, STRA6, STRAP, STS, STUB1, STYK1, SUB1, SULF1, SULF2, SULT1A1, SULT2B1, SUPT5H, SUSD6, SUV39H1, SUZ12, SYCE1L, SYK, SYMPK, SYNE1,
SYNE2, SYT1, SYT9, TAC1, TACSTD2, TAF12, TAF1C, TAFAZZIN, TAGLN, TAMALIN, TAP1, TAP2, TAPBP, TAS2R16, TAS2R38, TBC1D9, TBL1X, TBL1XR1, TBPL1, TBX1, TBX21, TBX22, TBX3, TBXA2R, TCERG1L,
TCF12, TCF3, TCF4, TCF7, TCF7L2, TCHP, TCL1A, TCN2, TCOF1, TCP1, TDG, TDP1, TDP2, TEK, TENM1, TENM3, TENT4A, TENT5A, TERC, TERF2, TERT, TESC, TET1, TET2, TFAM,
TFAP2A, TFAP2E, TFAP4, TFDP1, TFDP2, TFEB, TFEC, TFF2, TFF3, TFG, TFIP11, TFPI, TFPI2, TFRC, TGFA, TGFB1, TGFB3, TGFBR1, TGFBR2, TGFBRAP1, TGM2, THAS, THBS1, THBS4, THEM6,
THOP1, THPO, THSD1, THUMPD1, TIA1, TIAM1, TICAM2, TIE1, TIMM44, TIMM8A, TIMP1, TIMP2, TIMP3, TINCR, TIPARP, TIPIN, TIRAP, TK1, TKTL1, TLE4, TLE5, TLR2, TLR3, TLR4, TLR5,
TLR9, TM4SF1, TMBIM1, TMED7, TMED7-TICAM2, TMEFF2, TMEM140, TMEM164, TMEM176A, TMEM208, TMEM54, TMEM8B, TMEM97, TMPRSS13, TMPRSS4, TMSB4X, TMTC1, TNC, TNF, TNFAIP3, TNFRSF10A, TNFRSF10B, TNFRSF11B, TNFRSF19, TNFRSF1A,
TNFRSF1B, TNFRSF4, TNFRSF6B, TNFRSF9, TNFSF10, TNFSF13, TNFSF14, TNFSF4, TNFSF9, TNIK, TNKS, TNNI3K, TNRC6A, TNS1, TNS3, TNS4, TOMM40L, TOP1, TOP2A, TOP2B, TOPBP1, TP53, TP53BP1, TP53BP2, TP53COR1,
TP53I3, TP53RK, TP53TG1, TP63, TP73, TPI1, TPM1, TPM2, TPM3, TPO, TPST1, TPX2, TRAF3IP3, TRAP1, TRAPPC4, TRAPPC9, TRBV20OR9-2, TRC-GCA24-1, TRDMT1, TREM1, TRIB1, TRIB3, TRIM13, TRIM21, TRIM23,
TRIM24, TRIM37, TRIO, TRMT10C, TRMT9B, TRPM7, TRPM8, TRPV6, TSC1, TSC2, TSHZ1, TSKS, TSLIG3A, TSLIG3B, TSPAN1, TSPAN8, TSPEAR, TSPO, TSPYL5, TTC28, TTF1, TTK, TTLL10, TTLL3, TTYH2,
TUBA1C, TUBB2A, TUBB3, TUBB6, TUG1, TUSC7, TWIST1, TWIST2, TWSG1, TXN, TXNDC5, TXNL1, TXNRD1, TXNRD2, TYMP, TYMS, U2AF2, UBAP2L, UBD, UBE2C, UBE2I, UBR5, UBTD1, UCA1, UCHL1,
UCK2, UCN2, UCP2, UGT1A, UGT1A1, UGT1A10, UGT1A6, UGT1A7, UGT1A9, UGT2B15, UGT2B17, UGT2B28, UGT2B7, UGT3A2, UHRF1, UHRF2, UMPS, UNC13B, UNC5B, UNC5C, UNG, UPF1, UPP1, UPRT, UQCRB,
UQCRC2, UQCRFS1, USF2, USP1, USP22, USP28, USP33, USP4, USP44, USP46, USP7, USP9X, UTP23, UTP4, UTS2R, UVRAG, VANGL1, VANGL2, VAV3, VCAM1, VCAN, VCL, VCP, VDR, VEGFA,
VEGFC, VEGFD, VHL, VIM, VIPR1, VLDLR, VNN1, VPS13A, VPS18, VPS35, VPS51, VPS53, VRTN, VSNL1, VSTM4, VSX2, VTA1, VTCN1, VTI1A, VWA2, WAC, WASF1, WASF3, WDHD1, WDR20,
WDR48, WDR49, WDR76, WDTC1, WEE1, WHRN, WIF1, WIPF1, WLS, WNK1, WNT10A, WNT11, WNT16, WNT2, WNT3, WNT3A, WNT4, WNT5A, WNT8B, WRN, WSB2, WT1, WWOX, WWTR1, XAF1,
XDH, XIAP, XIST, XPA, XPC, XPO1, XPO5, XPR1, XRCC1, XRCC2, XRCC3, XRCC4, XRCC6, XRCC6P5, XRRA1, YAP1, YBX1, YWHAZ, YY1, YY1AP1, ZACN, ZBED6, ZBTB16, ZBTB2, ZBTB24,
ZBTB8B, ZDHHC2, ZDHHC7, ZDHHC9, ZEB1, ZEB1-AS1, ZEB2, ZFAS1, ZFP36L2, ZFP82, ZG16B, ZHX2, ZIC1, ZKSCAN3, ZMIZ1, ZMIZ1-AS1, ZMYM4, ZNF155, ZNF217, ZNF232, ZNF281, ZNF292, ZNF304, ZNF385D, ZNF410,
ZNF43, ZNF432, ZNF442, ZNF471, ZNF480, ZNF516, ZNF540, ZNF560, ZNF569, ZNF572, ZNF583, ZNF624, ZNF654, ZNF804A, ZNF829, ZNHIT1, ZNHIT6, ZNRD2, ZSCAN16, ZSCAN18, ZSCAN5A, ZZZ3
